GO term: lysophospholipid:sodium symporter activity
Species: Gallus gallus
Database: Gene Ontology annotations
Description: Enables the directed movement of lysophospholipids from one side of a membrane to the other. A lysophospholipid is a phospholipid that lacks one of its fatty acyl chains; it is an intermediate formed during digestion of dietary and biliary phospholipids.
Identifier: GO:0051978
Parent terms: is a solute:sodium symporter activity; is a organophosphate ester transmembrane transporter activity; is a lipid transmembrane transporter activity; is a carbohydrate derivative transmembrane transporter activity
Aspect: molecular function
Evidence codes: IBA biological aspect of ancestor; IEA electronic annotation

Genes annotated directly (1):
- MFSD2A (major facilitator superfamily domain containing 2A): enables, IBA; IEA
